Organism: Homo sapiens
Source: Enrichr library Reactome 2022
Set type: genes taking part in a curated pathway
Resource: https://reactome.org/download-data

Genes (98):
- ASNS (asparagine synthetase (glutamine-hydrolyzing))
- ATF3 (activating transcription factor 3)
- ATF4 (activating transcription factor 4)
- CEBPB (CCAAT enhancer binding protein beta)
- CEBPG (CCAAT enhancer binding protein gamma)
- DDIT3 (DNA damage inducible transcript 3)
- EIF2AK4 (eukaryotic translation initiation factor 2 alpha kinase 4)
- EIF2S1 (eukaryotic translation initiation factor 2 subunit alpha)
- EIF2S2 (eukaryotic translation initiation factor 2 subunit beta)
- EIF2S3 (eukaryotic translation initiation factor 2 subunit gamma)
- FAU (FAU ubiquitin like and ribosomal protein S30 fusion)
- GCN1 (GCN1 activator of EIF2AK4)
- GDNF (glial cell derived neurotrophic factor)
- IMPACT (impact RWD domain protein)
- MRPL13 (mitochondrial ribosomal protein L13)
- RPL10A (ribosomal protein L10a)
- RPL10L (ribosomal protein L10 like)
- RPL11 (ribosomal protein L11)
- RPL12 (ribosomal protein L12)
- RPL13A (ribosomal protein L13a)
- RPL14 (ribosomal protein L14)
- RPL15 (ribosomal protein L15)
- RPL18 (ribosomal protein L18)
- RPL18A (ribosomal protein L18a)
- RPL19 (ribosomal protein L19)
- RPL21 (ribosomal protein L21)
- RPL22 (ribosomal protein L22)
- RPL22L1 (ribosomal protein L22 like 1)
- RPL23 (ribosomal protein L23)
- RPL23A (ribosomal protein L23a)
- RPL26 (ribosomal protein L26)
- RPL26L1 (ribosomal protein L26 like 1)
- RPL27 (ribosomal protein L27)
- RPL27A (ribosomal protein L27a)
- RPL28 (ribosomal protein L28)
- RPL29 (ribosomal protein L29)
- RPL3 (ribosomal protein L3)
- RPL30 (ribosomal protein L30)
- RPL31 (ribosomal protein L31)
- RPL32 (ribosomal protein L32)
- RPL34 (ribosomal protein L34)
- RPL35 (ribosomal protein L35)
- RPL35A (ribosomal protein L35a)
- RPL36 (ribosomal protein L36)
- RPL36A (ribosomal protein L36a)
- RPL36AL (ribosomal protein L36a like)
- RPL37 (ribosomal protein L37)
- RPL37A (ribosomal protein L37a)
- RPL38 (ribosomal protein L38)
- RPL39 (ribosomal protein L39)
- RPL39L (ribosomal protein L39 like)
- RPL3L (ribosomal protein L3 like)
- RPL4 (ribosomal protein L4)
- RPL41 (ribosomal protein L41)
- RPL5 (ribosomal protein L5)
- RPL6 (ribosomal protein L6)
- RPL7 (ribosomal protein L7)
- RPL7A (ribosomal protein L7a)
- RPL8 (ribosomal protein L8)
- RPL9 (ribosomal protein L9)
- RPLP0 (ribosomal protein lateral stalk subunit P0)
- RPLP1 (ribosomal protein lateral stalk subunit P1)
- RPLP2 (ribosomal protein lateral stalk subunit P2)
- RPS10 (ribosomal protein S10)
- RPS11 (ribosomal protein S11)
- RPS12 (ribosomal protein S12)
- RPS13 (ribosomal protein S13)
- RPS14 (ribosomal protein S14)
- RPS15 (ribosomal protein S15)
- RPS15A (ribosomal protein S15a)
- RPS16 (ribosomal protein S16)
- RPS17 (ribosomal protein S17)
- RPS19 (ribosomal protein S19)
- RPS2 (ribosomal protein S2)
- RPS20 (ribosomal protein S20)
- RPS21 (ribosomal protein S21)
- RPS23 (ribosomal protein S23)
- RPS24 (ribosomal protein S24)
- RPS25 (ribosomal protein S25)
- RPS27 (ribosomal protein S27)
- RPS27A (ribosomal protein S27a)
- RPS27L (ribosomal protein S27 like)
- RPS28 (ribosomal protein S28)
- RPS29 (ribosomal protein S29)
- RPS3 (ribosomal protein S3)
- RPS3A (ribosomal protein S3A)
- RPS4X (ribosomal protein S4 X-linked)
- RPS4Y1 (ribosomal protein S4 Y-linked 1)
- RPS4Y2 (ribosomal protein S4 Y-linked 2)
- RPS5 (ribosomal protein S5)
- RPS6 (ribosomal protein S6)
- RPS7 (ribosomal protein S7)
- RPS8 (ribosomal protein S8)
- RPS9 (ribosomal protein S9)
- RPSA (ribosomal protein SA)
- RSL24D1 (ribosomal L24 domain containing 1)
- TRIB3 (tribbles pseudokinase 3)
- UBA52 (ubiquitin A-52 residue ribosomal protein fusion product 1)

Gene set: Response Of EIF2AK4 (GCN2) To Amino Acid Deficiency R-HSA-9633012
